Set: polyadenylation-dependent snoRNA 3'-end processing
Species: Homo sapiens
Database: Harmonizome dataset GO Biological Process Annotations 2023
Description: Any process involved in forming the mature 3' end of a snoRNA molecule linked to prior polyadenylation of the 3'-end of the precursor snoRNA. (Gene Ontology, GO_0071051)
Link: http://amigo.geneontology.org/amigo/term/GO_0071051
Set type: biological process
Association: gene-biological process associations from curated gene annotations
Measurement: association by literature curation

Genes (7):
PARN, EXOSC5, EXOSC6, EXOSC4, EXOSC2, EXOSC3, EXOSC10
